Organism: Caenorhabditis elegans
Source: WormBase anatomy annotations
Further genes annotated only to more specific terms: 1143

Genes expressed here (4):
- acc-1 (Acetylcholine-gated chloride channel subunit acc-1;Ligand-gated ion channel 50): partial, WBPaper00049020
- acc-2 (Acetylcholine-gated chloride channel subunit acc-2): partial, WBPaper00049020
- F58H1.7 (Prohormone-4): WBPaper00053454
- mgl-2 (G-protein coupled receptors family 3 profile domain-containing protein): partial, WBPaper00056619

Structure: glutamatergic neuron
neuron that uses glutamate as a vesicular neurotransmitter.
Identifier: WBbt:0006829
Parent terms: is a neuron
Child terms with annotated genes: M3 neuron (257); ASH (923)
